Organism: Mus musculus
Source: MouseCyc, ConsensusPathDB

Genes (27):
Aldoa Aldoart1 Aldoart2 Aldob Aldoc Eno1 Eno1b Eno2 Eno3 Eno4 Fbp1 Fbp2 Gapdh Gapdh-ps15 Gapdhs Gm6498 Gpi1 Pfkl Pfkm Pfkp Pgam1 Pgam2 Pgk1 Pgk2 Pklr
Pkm Tpi1

Pathway: glycolysis I
